Phenotype: abnormal tRNA processing
Species: Schizosaccharomyces pombe
Database: PomBase single-locus phenotype annotations
Description: A cellular process phenotype observed in the vegetative growth phase of the life cycle in which tRNA processing is abnormal. tRNA processing is the conversion a primary tRNA transcript into a mature tRNA molecules.
Identifier: FYPO:0001554
Synonyms: abnormal tRNA processing during vegetative growth
Parent terms: is a abnormal RNA processing
Child terms with annotated genes: formation of abnormal tRNA processing intermediates (4); decreased tRNA splicing (1)

Genes whose perturbation gives this phenotype (1):
- rmp1 (ribonuclease MRP complex subunit): rmp1-KA18 (amino_acid_mutation, Not assayed or wild type, gel electrophoresis) PMID:25401760

Further genes annotated to more specific terms (5):
maf1, sla1, pac1, tom70, mrp1
